Organism: Gallus gallus
Source: Gene Ontology annotations
Aspect: biological process
Evidence codes: IBA biological aspect of ancestor; IEA electronic annotation

Genes annotated directly (4):
- KIAA1841 (KIAA1841): involved in, IBA; IEA
- NBN (nibrin): involved in, IEA
- NFKBIZ (NFKB inhibitor zeta): involved in, IEA
- RNF8 (ring finger protein 8): involved in, IEA

Further genes annotated to more specific terms (1):
- HSPD1 (heat shock protein family D (Hsp60) member 1)

GO term: isotype switching
The switching of activated B cells from IgM biosynthesis to biosynthesis of other isotypes of immunoglobulin, accomplished through a recombination process involving an intrachromosomal deletion involving switch regions that reside 5' of each constant region gene segment in the immunoglobulin heavy chain locus.
Identifier: GO:0045190
Synonyms: class switch recombination; class switching; isotype switch recombination
Parent terms: is a somatic recombination of immunoglobulin genes involved in immune response; is a B cell activation involved in immune response
Child terms with annotated genes: isotype switching to IgG isotypes (1)
